Organism: Homo sapiens
Source: Harmonizome dataset DISEASES Text-mining Gene-Disease Association Evidence Scores
Set type: disease
Association: gene-disease associations from automated text-mining of biomedical literature
Measurement: association by text-mining

Genes (64):
SQSTM1 ALPG ALPP ALPL CALCA VCP TNFRSF11A BGLAP NUP205 OPTN DCSTAMP TNFRSF11B GOLM2 PTH UCMA RIN3 WDFY3 TBC1D25 GOLGA6A GOLGA6B ACP5 SCUBE3 ACP3 TAF12 COL1A2
RHOT1 TRAF6 IBSP TNFSF11 FDPS PRAMEF10 RAD23A KIN CTSK SPARC TBK1 IL6 DKK1 MUCL1 USP4 C1orf174 HSF2 KHDRBS3 SULT2B1 CALCR LRP5 CTSC GNE VDR CRTAP
P3H1 OSTM1 MAPK11 PARD6A GH2 KEAP1 MYO6 AHSG LGALS8 IL6ST SOST PDHX PPIB GCG

Set: paget's disease of bone
A bone formation disease that has_material_basis_in hyperactive osteoclast which results_in abnormal osteoblast bone formation located_in skull, located_in pelvis, located_in vertebral column, located_in set of limbs. (Human Disease Ontology, DOID_5408)
